# PMC5596382-bcj201771x2.xlsx-Sheet1-DOWN-REGULATED

Organism: Homo sapiens
Source: Enrichr library Rummagene signatures
Set type: gene sets mined from supplementary tables of open-access papers
Resource: https://rummagene.com/

Labelled down (152):
ADGRL2, H1-1, TUT7, RNF144A, SLC35G5, NUTM2A, LRRK2, HLA-DQB2, RBPMS, S100A7, NECTIN1, SLC23A2, BAIAP2L1, ADGRE2, CD55, KLF3, NUTM2G, CR1L, KRTAP9-6, BMAL1, PPP1R12B, NFKBIZ, ZMIZ1, FAM78A, RAPGEF2,
FILIP1L, MYO18A, MME, NUTM2E, NUTM2F, RFPL4B, S100A7A, PSCA, OR4D10, KRTAP9-3, FNBP1, LRP5, NUTM2D, SLC35G4, SMIM10, DEPP1, CSF2RB, GOLGA4, SLC25A24, LAMP3, ARHGAP27, RNASE2, ATXN7L1, FADS1, CRYBG3,
S100A7P3, GPR31, NOTCH1, ADAMTS9, TTC21B, SLC35G6, CDKN1A, UNC13D, SPATA13, NAV2, GPR132, TRAF4, LDOC1, MRPS17, RNASE3, ASF1A, CHIA, NFIC, ADGRE5, ANO9, PRDM1, INSL5, ARHGAP26, FOS, CREB5,
DSE, CR1, RALGPS1, SLC35G3, DNAJC12, EPAS1, NUPR2, CIITA, CBX7, PHACTR2, SMIM10L2B, DEFB136, EMILIN2, PER1, CDC42EP1, FADS2, VIM, SYTL3, RORA, ZBTB4, IGFBP5, HLA-DQB1, SH3BP2, TRIO, EHBP1L1,
ODF2L, KRTAP9-4, IL7, PLCXD2, MS4A14, MYO1F, SPRY4, IL2RB, SPNS2, MAP3K11, GPR183, SMIM10L2A, KIF21A, NIBAN1, PLEKHA5, TET2, ATP2B4, ABCB4, ZBTB8A, MTCL3, CCND3, MXD1, KRTAP9-9, COPS3, KRTAP9-2,
ADAM23, IL6, ZFP36, RAB29, SLC12A6, PKP4, FGD2, RAB12, SOCS3, ZC3H13, NOTCH3, KSR1, BCL9L, AOC3, C1QTNF1, DUSP15, TMEM278, SIRAL2, HELB, YOD1, SAMD12, PLD6, KRTAP9-8, KRTAP9-7, CD93,
NUTM2B, DOCK5

Study: PMC5596382
